# MTDH

Organism: Homo sapiens
Source: miEAA, NPInter mature

microRNAs (113):
hsa-miR-578, hsa-miR-30b-3p, hsa-miR-204-5p, hsa-miR-769-3p, hsa-miR-432-3p, hsa-miR-30c-1-3p, hsa-miR-548h-5p, hsa-miR-374a-3p, hsa-miR-7-2-3p, hsa-miR-4256, hsa-miR-1193, hsa-miR-922, hsa-miR-380-3p, hsa-miR-551b-3p, hsa-miR-30d-3p, hsa-miR-135b-3p, hsa-miR-3174, hsa-miR-3065-3p, hsa-miR-139-3p, hsa-miR-15b-3p, hsa-miR-3120-3p, hsa-miR-199b-5p, hsa-miR-548i, hsa-miR-369-3p, hsa-miR-23a-3p,
hsa-miR-6835-3p, hsa-miR-96-3p, hsa-miR-497-3p, hsa-miR-561-3p, hsa-miR-377-3p, hsa-miR-586, hsa-miR-582-3p, hsa-miR-182-3p, hsa-miR-548c-3p, hsa-miR-128-3p, hsa-miR-3161, hsa-miR-548m, hsa-miR-548d-3p, hsa-miR-424-3p, hsa-miR-216a-3p, hsa-miR-30e-3p, hsa-miR-494-3p, hsa-miR-140-3p, hsa-miR-298, hsa-miR-875-3p, hsa-miR-376a-5p, hsa-miR-639, hsa-miR-15a-3p, hsa-miR-1537-3p, hsa-miR-520f-3p,
hsa-miR-130a-3p, hsa-miR-657, hsa-miR-519e-3p, hsa-miR-10b-3p, hsa-miR-384, hsa-miR-374b-3p, hsa-miR-548k, hsa-miR-375-3p, hsa-miR-330-3p, hsa-miR-548b-3p, hsa-miR-379-3p, hsa-miR-1263, hsa-miR-3156-5p, hsa-miR-145-3p, hsa-miR-548j-5p, hsa-miR-211-5p, hsa-miR-450b-3p, hsa-miR-624-3p, hsa-miR-553, hsa-miR-607, hsa-miR-3119, hsa-miR-635, hsa-miR-559, hsa-miR-498-5p, hsa-miR-202-3p,
hsa-miR-4291, hsa-miR-105-3p, hsa-miR-23b-3p, hsa-miR-548a-5p, hsa-miR-16-1-3p, hsa-miR-455-3p, hsa-miR-3681-3p, hsa-miR-454-3p, hsa-miR-135a-5p, hsa-miR-411-3p, hsa-miR-148b-3p, hsa-miR-183-3p, hsa-miR-1208, hsa-miR-522-3p, hsa-miR-3129-5p, hsa-miR-524-3p, hsa-miR-409-3p, hsa-miR-1271-5p, hsa-miR-3134, hsa-miR-342-3p, hsa-miR-4298, hsa-miR-224-3p, hsa-miR-199a-5p, hsa-miR-4259, hsa-miR-548w,
hsa-miR-550a-5p, hsa-miR-548l, hsa-miR-33b-3p, hsa-miR-150-3p, hsa-miR-30a-3p, hsa-miR-493-3p, hsa-miR-148a-3p, hsa-miR-515-3p, hsa-miR-491-3p, hsa-miR-520d-3p, hsa-miR-7-1-3p, hsa-miR-142-3p, hsa-miR-2053
